ST3GAL3
Homo sapiens, miEAA, NPInter mature

microRNAs (20):
- hsa-miR-103a-2-5p
- hsa-miR-1225-3p
- hsa-miR-1272
- hsa-miR-1468-5p
- hsa-miR-15b-5p
- hsa-miR-16-1-3p
- hsa-miR-195-3p
- hsa-miR-300
- hsa-miR-335-3p
- hsa-miR-369-3p
- hsa-miR-374c-5p
- hsa-miR-381-3p
- hsa-miR-423-5p
- hsa-miR-424-5p
- hsa-miR-4289
- hsa-miR-493-3p
- hsa-miR-497-3p
- hsa-miR-532-3p
- hsa-miR-610
- hsa-miR-655-3p
